alary cell
Drosophila melanogaster, Alliance of Genome Resources curated wild-type expression

Twist (FBgn0003900) expressing cell associated with the alary muscles in late stage embryos (present by late stage 15, early stage 16).

Identifier: FBbt:00001672
Parent terms: is a somatic cell; part of larval circulatory system

Genes expressed here (2):
- abd-A (abdominal A): (embryonic stage 16, immunohistochemistry) PMID:12435360
- wb (wing blister): (embryonic stage 14, northern) PMID:10189378
